Organism: Homo sapiens
Source: Harmonizome dataset TargetScan Predicted Conserved microRNA Targets
Set type: microRNA
Association: target gene-microRNA associations predicted using conserved miRNA seed sequences
Measurement: association by computational motif search

Genes (74):
- BTF3L4 (basic transcription factor 3 like 4)
- SCLT1 (sodium channel and clathrin linker 1)
- SLITRK2 (SLIT and NTRK like family member 2)
- GABRB2 (gamma-aminobutyric acid type A receptor subunit beta2)
- TEX2 (testis expressed 2)
- PPP2R2A (protein phosphatase 2 regulatory subunit Balpha)
- FBXO41 (F-box protein 41)
- PEX13 (peroxisomal biogenesis factor 13)
- RAD9A (RAD9 checkpoint clamp component A)
- BCKDHA (branched chain keto acid dehydrogenase E1 subunit alpha)
- PIK3R1 (phosphoinositide-3-kinase regulatory subunit 1)
- WDR1 (WD repeat domain 1)
- SCRN1 (secernin 1)
- CCSAP (centriole, cilia and spindle associated protein)
- MAGI2 (membrane associated guanylate kinase, WW and PDZ domain containing 2)
- KIDINS220 (kinase D interacting substrate 220)
- LRFN1 (leucine rich repeat and fibronectin type III domain containing 1)
- RCSD1 (RCSD domain containing 1)
- SAMD12 (sterile alpha motif domain containing 12)
- PTPN3 (protein tyrosine phosphatase non-receptor type 3)
- TMPO (thymopoietin)
- CACNB2 (calcium voltage-gated channel auxiliary subunit beta 2)
- QKI (QKI, KH domain containing RNA binding)
- EIF1 (eukaryotic translation initiation factor 1)
- FRZB (frizzled related protein)
- NONO (non-POU domain containing octamer binding)
- KCNJ13 (potassium inwardly rectifying channel subfamily J member 13)
- EFNA3 (ephrin A3)
- DDX3X (DEAD-box helicase 3 X-linked)
- AEBP2 (AE binding protein 2)
- HYCC2 (hyccin PI4KA lipid kinase complex subunit 2)
- DIP2B (DIP2 acetate--CoA ligase B (putative))
- GMFB (glia maturation factor beta)
- HIPK2 (homeodomain interacting protein kinase 2)
- EZH1 (enhancer of zeste 1 polycomb repressive complex 2 subunit)
- KPNA6 (karyopherin subunit alpha 6)
- DDA1 (DET1 and DDB1 associated 1)
- PAX7 (paired box 7)
- KIAA0232 (KIAA0232)
- DNAJA4 (DnaJ heat shock protein family (Hsp40) member A4)
- UBE4A (ubiquitination factor E4A)
- FZD5 (frizzled class receptor 5)
- UBE2L3 (ubiquitin conjugating enzyme E2 L3)
- GIGYF2 (GRB10 interacting GYF protein 2)
- STXBP4 (syntaxin binding protein 4)
- CREBZF (CREB/ATF bZIP transcription factor)
- BTRC (beta-transducin repeat containing E3 ubiquitin protein ligase)
- SMARCE1 (SWI/SNF related BAF chromatin remodeling complex subunit E1)
- TRIM63 (tripartite motif containing 63)
- SALL1 (spalt like transcription factor 1)
- NEBL (nebulette)
- KCNJ12 (potassium inwardly rectifying channel subfamily J member 12)
- INO80D (INO80 complex subunit D)
- IKZF4 (IKAROS family zinc finger 4)
- POU2F1 (POU class 2 homeobox 1)
- PTPN11 (protein tyrosine phosphatase non-receptor type 11)
- AAK1 (AP2 associated kinase 1)
- PDCD4 (programmed cell death 4)
- CADPS2 (calcium dependent secretion activator 2)
- TET3 (tet methylcytosine dioxygenase 3)
- MCMBP (minichromosome maintenance complex binding protein)
- THSD7A (thrombospondin type 1 domain containing 7A)
- ZNF629 (zinc finger protein 629)
- CCNT2 (cyclin T2)
- UBE2Q1 (ubiquitin conjugating enzyme E2 Q1)
- TEP1 (telomerase associated protein 1)
- DNAJB2 (DnaJ heat shock protein family (Hsp40) member B2)
- CTC1 (CST telomere replication complex component 1)
- UNC5C (unc-5 netrin receptor C)
- PODXL (podocalyxin like)
- CELF2 (CUGBP Elav-like family member 2)
- TGFBR3 (transforming growth factor beta receptor 3)
- GPR180 (G protein-coupled receptor 180)
- NPTXR (neuronal pentraxin receptor)

Gene list: hsa-miR-554
microRNA 554. microRNAs (miRNAs) are short (20-24 nt) non-coding RNAs that are involved in post-transcriptional regulation of gene expression in multicellular organisms by affecting both the stability and translation of mRNAs. miRNAs are transcribed by RNA polymerase II as part of capped and polyadenylated primary transcripts (pri-miRNAs) that can be either protein-coding or non-coding. The primary transcript is cleaved by the Drosha ribonuclease III enzyme to produce an approximately 70-nt stem-loop precursor miRNA (pre-miRNA), which is further cleaved by the cytoplasmic Dicer ribonuclease to generate the mature miRNA and antisense miRNA star (miRNA*) products. The mature miRNA is incorporated into a RNA-induced silencing complex (RISC), which recognizes target mRNAs through imperfect base pairing with the miRNA and most commonly results in translational inhibition or destabilization of the target mRNA. The RefSeq represents the predicted microRNA stem-loop. [provided by RefSeq, Sep 2009] (NCBI Entrez Gene Database, 693139)
Link: http://www.targetscan.org/cgi-bin/targetscan/vert_70/targetscan.cgi?mirg=hsa-miR-554
